Organism: Homo sapiens
Source: TFLink, small- and large-scale evidence (part 3 of 4)

Targets, continued:
MPZL3, MR1, MRAP2, MRC2, MRE11, MRFAP1L1, MRGBP, MRGPRX2, MRI1, MRLN, MRM2, MRM3, MROH1, MROH2A, MROH5, MROH8, MRPL1, MRPL10, MRPL11, MRPL12, MRPL13, MRPL14, MRPL15, MRPL16, MRPL17,
MRPL18, MRPL19, MRPL2, MRPL20, MRPL21, MRPL22, MRPL24, MRPL27, MRPL28, MRPL3, MRPL30, MRPL32, MRPL33, MRPL34, MRPL35, MRPL36, MRPL38, MRPL39, MRPL4, MRPL40, MRPL41, MRPL42, MRPL43, MRPL44, MRPL46,
MRPL47, MRPL49, MRPL50, MRPL51, MRPL52, MRPL54, MRPL55, MRPL57, MRPL58, MRPL9, MRPS10, MRPS11, MRPS12, MRPS14, MRPS15, MRPS16, MRPS17, MRPS18A, MRPS18C, MRPS2, MRPS21, MRPS23, MRPS24, MRPS25, MRPS26,
MRPS27, MRPS28, MRPS30, MRPS31, MRPS33, MRPS34, MRPS35, MRPS6, MRPS7, MRPS9, MRRF, MRS2, MRTFA, MRTFB, MRTO4, MS4A12, MS4A13, MS4A14, MS4A2, MS4A3, MS4A4A, MS4A5, MS4A6E, MS4A7, MS4A8,
MSANTD1, MSANTD2, MSANTD3, MSANTD4, MSC, MSGN1, MSH2, MSH3, MSH4, MSI1, MSI2, MSL1, MSL2, MSL3, MSLN, MSMB, MSMO1, MSMP, MSN, MSR1, MSRB1, MSRB2, MSRB3, MSS51, MST1,
MST1R, MSTO1, MSX1, MSX2, MT1A, MT1E, MT1F, MT1G, MT1H, MT1X, MT2A, MT4, MTA1, MTA2, MTA3, MTAP, MTARC1, MTARC2, MTBP, MTCH1, MTCH2, MTCL1, MTCL2, MTCL3, MTDH,
MTERF1, MTERF2, MTERF3, MTERF4, MTF1, MTF2, MTFMT, MTFP1, MTFR1, MTFR2, MTG1, MTG2, MTHFD1, MTHFD1L, MTHFD2, MTHFR, MTHFS, MTHFSD, MTIF2, MTIF3, MTM1, MTMR11, MTMR12, MTMR14, MTMR2,
MTMR3, MTMR4, MTMR6, MTMR7, MTMR8, MTMR9, MTNAP1, MTNR1A, MTNR1B, MTOR, MTPN, MTR, MTRES1, MTREX, MTRF1, MTRF1L, MTRFR, MTRNR2L1, MTRNR2L12, MTRNR2L13, MTRNR2L8, MTRR, MTSS1, MTSS2, MTTP,
MTURN, MTUS1, MTUS2, MTX1, MTX2, MTX3, MUC1, MUC12, MUC13, MUC15, MUC17, MUC3A, MUC5B, MUCL1, MUL1, MUS81, MUTYH, MVB12A, MVB12B, MVD, MVK, MVP, MX1, MX2, MXD3,
MXD4, MXI1, MXRA5, MXRA7, MYADM, MYADML2, MYB, MYBBP1A, MYBL1, MYBL2, MYBPC1, MYBPC2, MYBPH, MYBPHL, MYC, MYCBP2, MYCBPAP, MYCL, MYCN, MYCT1, MYD88, MYDGF, MYEF2, MYF5, MYG1,
MYH10, MYH7B, MYH9, MYL10, MYL11, MYL12A, MYL12B, MYL3, MYL4, MYL6, MYL6B, MYL9, MYLIP, MYLK, MYLK2, MYLK3, MYLK4, MYMK, MYNN, MYO10, MYO15A, MYO15B, MYO18A, MYO1B, MYO1C,
MYO1D, MYO1E, MYO1F, MYO1G, MYO3A, MYO5A, MYO5B, MYO5C, MYO6, MYO7A, MYO9A, MYO9B, MYOCD, MYOD1, MYOF, MYOM3, MYORG, MYOT, MYOZ1, MYPN, MYPOP, MYRF, MYRIP, MYSM1, MYZAP,
MZB1, MZF1, MZT1, MZT2A, MZT2B, N4BP1, N4BP2, N4BP2L1, N4BP2L2, N4BP3, NAA10, NAA15, NAA16, NAA20, NAA25, NAA30, NAA35, NAA38, NAA40, NAA50, NAA60, NAA80, NAAA, NAALADL1, NAALADL2,
NAB2, NABP1, NABP2, NACA2, NACAD, NACC1, NACC2, NADK, NADK2, NADSYN1, NAE1, NAF1, NAGA, NAGLU, NAGS, NAIF1, NALCN, NALF1, NALF2, NANOS1, NANOS3, NANP, NANS, NAP1L1, NAP1L2,
NAP1L3, NAP1L5, NAPA, NAPB, NAPG, NARF, NARS1, NARS2, NASP, NAT10, NAT14, NAT16, NAT9, NATD1, NAV1, NAV3, NAXD, NAXE, NBAS, NBDY, NBEA, NBEAL1, NBEAL2, NBL1, NBPF1,
NBPF11, NBPF12, NBPF14, NBPF19, NBPF26, NBPF3, NBPF9, NBR1, NCALD, NCAM1, NCAM2, NCAN, NCAPD2, NCAPD3, NCAPG, NCAPG2, NCAPH, NCAPH2, NCBP1, NCBP2, NCBP2AS2, NCBP3, NCCRP1, NCDN, NCEH1,
NCK1, NCK2, NCKAP1, NCKAP1L, NCKAP5L, NCLN, NCMAP, NCOA1, NCOA2, NCOA3, NCOA4, NCOA5, NCOA6, NCOA7, NCOR2, NCR2, NCR3LG1, NCS1, NCSTN, NDC80, NDEL1, NDFIP1, NDFIP2, NDN, NDOR1,
NDRG1, NDRG2, NDRG3, NDST1, NDST2, NDST3, NDST4, NDUFA1, NDUFA10, NDUFA11, NDUFA12, NDUFA13, NDUFA2, NDUFA5, NDUFA7, NDUFA8, NDUFA9, NDUFAB1, NDUFAF1, NDUFAF2, NDUFAF3, NDUFAF4, NDUFAF5, NDUFAF6, NDUFAF7,
NDUFAF8, NDUFB1, NDUFB10, NDUFB11, NDUFB3, NDUFB4, NDUFB5, NDUFB6, NDUFB7, NDUFB8, NDUFB9, NDUFC2, NDUFC2-KCTD14, NDUFS1, NDUFS2, NDUFS3, NDUFS4, NDUFS5, NDUFS6, NDUFS7, NDUFS8, NDUFV1, NDUFV2, NDUFV3, NEBL,
NECAB1, NECAB2, NECAB3, NECAP2, NECTIN1, NECTIN2, NECTIN4, NEDD1, NEDD4, NEDD4L, NEDD8, NEDD8-MDP1, NEDD9, NEFH, NEFL, NEFM, NEGR1, NEIL1, NEIL2, NEIL3, NEK1, NEK10, NEK11, NEK2, NEK3,
NEK4, NEK5, NEK6, NEK7, NEK8, NEK9, NELFA, NELFB, NELFCD, NELL1, NEMF, NEMP1, NEMP2, NENF, NEO1, NES, NET1, NETO1, NETO2, NEU2, NEURL1, NEURL1B, NEURL2, NEURL3, NEURL4,
NEUROD4, NEUROG1, NEUROG2, NEUROG3, NEXN, NF1, NF2, NFAM1, NFASC, NFAT5, NFATC1, NFATC2, NFATC2IP, NFATC3, NFATC4, NFE2, NFE2L1, NFE2L2, NFE2L3, NFIL3, NFIX, NFKB1, NFKB2, NFKBIA, NFKBIB,
NFKBID, NFKBIE, NFKBIZ, NFRKB, NFS1, NFU1, NFX1, NFXL1, NFYA, NFYB, NFYC, NGB, NGDN, NGF, NGFR, NGLY1, NGRN, NHEJ1, NHERF1, NHERF2, NHLRC1, NHLRC2, NHLRC3, NHLRC4, NHP2,
NHS, NHSL1, NHSL2, NHSL3, NIBAN1, NIBAN2, NIBAN3, NICN1, NICOL1, NID1, NID2, NIF3L1, NIFK, NIM1K, NIN, NINJ1, NINL, NIP7, NIPA2, NIPAL1, NIPAL2, NIPAL3, NIPAL4, NIPBL, NIPSNAP1,
NIPSNAP2, NIPSNAP3A, NIPSNAP3B, NIT1, NIT2, NKAIN1, NKAIN2, NKAIN3, NKAIN4, NKAP, NKAPD1, NKAPL, NKD1, NKG7, NKIRAS1, NKIRAS2, NKPD1, NKRF, NKTR, NKX1-1, NKX1-2, NKX2-1, NKX2-2, NKX2-3, NKX2-4,
NKX3-1, NKX3-2, NKX6-1, NKX6-2, NKX6-3, NLE1, NLGN1, NLGN2, NLGN3, NLK, NLN, NLRC3, NLRC5, NLRP12, NLRP14, NLRP3, NLRP4, NLRP6, NMB, NMBR, NME1, NME2, NME3, NME4, NME5,
NME6, NME7, NME9, NMI, NMNAT1, NMNAT3, NMRK1, NMT1, NMT2, NMUR1, NNAT, NNT, NOA1, NOAZFP, NOB1, NOBOX, NOC2L, NOC3L, NOC4L, NOCT, NOD1, NOD2, NODAL, NOG, NOL10,
NOL11, NOL12, NOL4, NOL4L, NOL6, NOL7, NOL8, NOL9, NOLC1, NOM1, NONO, NOP10, NOP14, NOP16, NOP2, NOP53, NOP56, NOP58, NOP9, NOPCHAP1, NOS1AP, NOS2, NOS3, NOSIP, NOSTRIN,
NOTCH1, NOTCH2, NOTCH2NLA, NOTCH3, NOTO, NOTUM, NOVA1, NOVA2, NOX3, NOX5, NOXA1, NOXO1, NPAP1, NPAS1, NPAS2, NPAS3, NPAS4, NPAT, NPB, NPC1, NPC2, NPDC1, NPEPL1, NPFF, NPFFR1,
NPHP1, NPHP3, NPHP4, NPHS1, NPHS2, NPIPB2, NPL, NPLOC4, NPM2, NPM3, NPPA, NPPB, NPPC, NPR1, NPR2, NPRL2, NPRL3, NPTX1, NPTX2, NPTXR, NPW, NPY, NPY2R, NPY5R, NQO1,
NR0B1, NR0B2, NR1D1, NR1D2, NR1H2, NR2C1, NR2C2, NR2C2AP, NR2F1, NR2F6, NR3C1, NR3C2, NR4A1, NR4A2, NR4A3, NR5A1, NR6A1, NRAP, NRARP, NRAS, NRBF2, NRBP2, NRDC, NRDE2, NREP,
NRF1, NRG1, NRG2, NRG3, NRG4, NRGN, NRIP1, NRIP3, NRK, NRL, NRN1, NRN1L, NRP1, NRP2, NRROS, NRXN2, NSA2, NSD1, NSD2, NSD3, NSDHL, NSG1, NSG2, NSL1, NSMAF,
NSMCE1, NSMCE2, NSMCE4A, NSMF, NSUN2, NSUN3, NSUN4, NSUN5, NSUN6, NSUN7, NT5C, NT5C1A, NT5C2, NT5C3A, NT5C3B, NT5DC1, NT5DC2, NT5DC3, NT5E, NT5M, NTAQ1, NTF3, NTF4, NTHL1, NTMT1,
NTN1, NTN3, NTN4, NTN5, NTNG1, NTNG2, NTPCR, NTRK1, NTRK2, NTRK3, NTSR1, NTSR2, NUAK2, NUB1, NUBP1, NUBP2, NUBPL, NUCB1, NUCB2, NUCKS1, NUCLEOLIN, NUDC, NUDCD1, NUDCD2, NUDCD3,
NUDT1, NUDT11, NUDT12, NUDT13, NUDT14, NUDT15, NUDT16, NUDT16L1, NUDT17, NUDT18, NUDT19, NUDT2, NUDT22, NUDT3, NUDT4, NUDT4B, NUDT5, NUDT6, NUDT7, NUDT8, NUDT9, NUF2, NUFIP1, NUFIP2, NUMA1,
NUMB, NUMBL, NUP107, NUP133, NUP153, NUP155, NUP160, NUP188, NUP205, NUP210, NUP210L, NUP214, NUP37, NUP42, NUP43, NUP50, NUP54, NUP58, NUP62, NUP62CL, NUP85, NUP88, NUP93, NUP98, NUPR1,
NUPR2, NUS1, NUSAP1, NUTF2, NUTM1, NVL, NWD1, NXF1, NXF3, NXNL2, NXPE3, NXPH1, NXPH2, NXPH3, NXPH4, NXT1, NYAP1, OAF, OAS2, OAS3, OASL, OAT, OAZ1, OAZ2, OAZ3,
OBI1, OBSCN-AS1, OCEL1, OCIAD2, OCSTAMP, ODAD1, ODAD2, ODAD3, ODAD4, ODC1, ODF2, ODF2L, ODF4, ODR4, OFD1, OGA, OGDH, OGDHL, OGFOD1, OGFOD2, OGFOD3, OGFR, OGFRL1, OGG1, OGN,
OGT, OIP5, OIT3, OLA1, OLFM1, OLFM2, OLFM3, OLFML1, OLFML2A, OLFML2B, OLFML3, OLIG1, OLIG2, OLIG3, OMA1, OMP, ONECUT2, ONECUT3, OOEP, OOSP1, OOSP2, OPA1, OPA3, OPCML, OPHN1,
OPLAH, OPN1LW, OPN3, OPN5, OPRD1, OPRK1, OPRL1, OPTN, OR10G2, OR10H1, OR10J1, OR10J3, OR10S1, OR10T2, OR10X1, OR11H4, OR13C3, OR13G1, OR14A16, OR1E1, OR1J1, OR1L3, OR1L8, OR2A2, OR2A5,
OR2AG2, OR2AK2, OR2AT4, OR2B2, OR2C1, OR2L3, OR2S2, OR2V1, OR3A1, OR3A2, OR4D2, OR4D6, OR4D9, OR51B2, OR51D1, OR51S1, OR52D1, OR52E2, OR52E5, OR52N2, OR5BS1, OR5D13, OR5D3, OR5H2, OR5I1,
OR5M10, OR5M11, OR6B3, OR6C1, OR6C4, OR6C6, OR6C75, OR6J1, OR6N2, OR6Q1, OR7A5, OR7G3, OR9A4, ORAI1, ORAI2, ORAI3, ORC1, ORC2, ORC3, ORC5, ORC6, ORMDL1, ORMDL2, ORMDL3, OS9,
OSBP, OSBP2, OSBPL11, OSBPL1A, OSBPL3, OSBPL5, OSBPL6, OSBPL7, OSBPL8, OSBPL9, OSCP1, OSER1, OSGEP, OSGEPL1, OSGIN1, OSGIN2, OSM, OSMR, OSR2, OST4, OSTC, OSTF1, OSTM1, OTOF, OTOG,
OTOP1, OTOP2, OTOP3, OTOR, OTP, OTUB1, OTUD1, OTUD3, OTUD4, OTUD5, OTUD6B, OTUD7A, OTUD7B, OTULIN, OTULINL, OTX1, OTX2, OVCA2, OVCH1, OVOL1, OVOL2, OXA1L, OXCT1, OXER1, OXLD1,
OXNAD1, OXSM, OXSR1, OXT, OXTR, P2RX1, P2RX2, P2RX3, P2RX4, P2RX5, P2RX7, P2RY1, P2RY10, P2RY11, P2RY12, P2RY13, P2RY14, P2RY2, P2RY6, P3H1, P3H2, P3H3, P3H4, P4HA1, P4HA2,
P4HA3, P4HB, P4HTM, PA2G4, PAAF1, PAAT, PABIR1, PABIR2, PABPC1, PABPC1L, PABPC3, PABPC4, PABPC4L, PABPN1, PACC1, PACRGL, PACS1, PACS2, PACSIN1, PACSIN2, PACSIN3, PADI1, PADI2, PADI4, PAEP,
PAF1, PAFAH1B1, PAFAH1B2, PAFAH1B3, PAFAH2, PAG1, PAGR1, PAH, PAICS, PAIP2, PAIP2B, PAK1, PAK1IP1, PAK2, PAK3, PAK4, PAK5, PAK6, PALB2, PALD1, PALM, PALM2AKAP2, PALMD, PALS1, PALS2,
PAMR1, PAN2, PAN3, PANK2, PANK3, PANO1, PANX1, PANX2, PAOX, PAPLN, PAPOLB, PAPOLG, PAPSS1, PAPSS2, PAQR3, PAQR4, PAQR5, PAQR9, PARD3, PARD3B, PARD6A, PARD6B, PARD6G, PARK7, PARL,
PARM1, PARP1, PARP10, PARP11, PARP14, PARP15, PARP16, PARP2, PARP3, PARP4, PARP6, PARP8, PARP9, PARPBP, PARS2, PARVG, PASD1, PASK, PATE2, PATJ, PATL1, PATZ1, PAWR, PAX2, PAX4,
PAX5, PAX9, PAXIP1, PAXX, PBDC1, PBLD, PBRM1, PBX3, PBX4, PBXIP1, PC, PCBD1, PCBD2, PCBP1, PCBP2, PCBP3, PCBP4, PCCA, PCCB, PCDH1, PCDH12, PCDH19, PCDH20, PCDH7, PCDH8,
PCDH9, PCDHAC1, PCDHB10, PCDHB15, PCDHB4, PCDHB5, PCDHB8, PCDHB9, PCDHGA10, PCDHGA11, PCDHGA6, PCDHGA8, PCDHGB1, PCDHGB2, PCDHGB6, PCDHGC3, PCDHGC4, PCED1A, PCED1B, PCF11, PCGF3, PCGF5, PCGF6, PCID2, PCIF1,
PCK2, PCLAF, PCLO, PCM1, PCMT1, PCMTD1, PCNA, PCNP, PCNT, PCNX1, PCNX2, PCNX3, PCNX4, PCOLCE, PCOLCE2, PCP4, PCP4L1, PCSK1, PCSK2, PCSK4, PCSK5, PCSK7, PCSK9, PCTP, PCYOX1L,
PCYT1A, PCYT2, PDAP1, PDC, PDCD10, PDCD11, PDCD2, PDCD2L, PDCD4, PDCD5, PDCD6, PDCD6IP, PDCD7, PDCL, PDCL2, PDCL3, PDE10A, PDE11A, PDE12, PDE1B, PDE3A, PDE3B, PDE4A, PDE4D, PDE5A,
PDE6B, PDE6C, PDE6D, PDE6G, PDE6H, PDE7A, PDE7B, PDE8A, PDE8B, PDE9A, PDF, PDGFA, PDGFB, PDGFC, PDGFD, PDGFRA, PDHA1, PDHA2, PDHB, PDHX, PDIA3, PDIA4, PDIA5, PDIK1L, PDK2,
PDK3, PDK4, PDLIM1, PDLIM3, PDLIM4, PDLIM5, PDLIM7, PDP1, PDP2, PDPK1, PDPN, PDRG1, PDS5A, PDS5B, PDSS1, PDSS2, PDX1, PDXK, PDXP, PDZD2, PDZD4, PDZD7, PDZD8, PDZD9, PDZK1,
PDZK1IP1, PDZRN3, PDZRN4, PEA15, PEAK1, PEAK3, PEAR1, PEBP1, PEBP4, PECR, PEDS1, PEDS1-UBE2V1, PEF1, PEG10, PEG3, PELI1, PELI2, PELI3, PELO, PELP1, PEMT, PENK, PEPD, PER1, PER3,
PERM1, PERP, PES1, PET100, PET117, PEX1, PEX10, PEX11A, PEX11B, PEX12, PEX13, PEX14, PEX16, PEX26, PEX3, PEX39, PEX5, PEX5L, PEX6, PEX7, PF4, PFAS, PFDN1, PFDN2, PFDN4,
PFDN5, PFKFB1, PFKFB2, PFKFB3, PFKFB4, PFKL, PFN1, PFN3, PFN4, PGAM1, PGAM2, PGAM5, PGAP1, PGAP2, PGAP4, PGAP6, PGBD1, PGBD2, PGBD3, PGBD4, PGBD5, PGCKA1, PGD, PGF, PGGHG,
PGGT1B, PGK1, PGK2, PGLS, PGLYRP1, PGLYRP2, PGLYRP4, PGM1, PGM2, PGM2L1, PGM3, PGP, PGPEP1, PGPEP1L, PGRMC1, PGRMC2, PGS1, PHACTR2, PHACTR3, PHACTR4, PHAF1, PHB1, PHB2, PHC1, PHC2,
PHC3, PHETA1, PHETA2, PHEX, PHF12, PHF13, PHF14, PHF2, PHF20, PHF20L1, PHF21A, PHF21B, PHF23, PHF3, PHF5A, PHF6, PHF7, PHGDH, PHGR1, PHIP, PHKA1, PHKA2, PHKB, PHKG1, PHKG2,
PHLDA2, PHLDA3, PHLDB2, PHLDB3, PHLPP1, PHOSPHO1, PHOSPHO2, PHPT1, PHTF1, PHTF2, PHYH, PHYHD1, PHYHIP, PHYHIPL, PHYKPL, PI16, PI3, PI4K2A, PI4K2B, PI4KA, PI4KB, PIANP, PIAS1, PIAS2, PIAS3,
PIAS4, PIBF1, PICALM, PICK1, PID1, PIDD1, PIERCE2, PIEZO1, PIEZO2, PIF1, PIGA, PIGB, PIGBOS1, PIGC, PIGF, PIGG, PIGH, PIGK, PIGL, PIGM, PIGN, PIGO, PIGP, PIGQ, PIGS,
PIGT, PIGV, PIGX, PIGY, PIGZ, PIH1D1, PIH1D2, PIK3AP1, PIK3C2A, PIK3C2B, PIK3C3, PIK3CA, PIK3CB, PIK3CD, PIK3CG, PIK3IP1, PIK3R1, PIK3R2, PIK3R3, PIK3R4, PIK3R5, PIK3R6, PIKFYVE, PILRA, PIM1,
PIM2, PIM3, PIMREG, PIN1, PIN4, PINK1, PINLYP, PINX1, PIP4K2A, PIP4K2C, PIP4P1, PIP4P2, PIP5K1A, PIP5K1B, PIP5K1C, PIP5KL1, PIPOX, PIR, PISD, PITHD1, PITPNA, PITPNC1, PITPNM1, PITPNM2, PITPNM3,
PITRM1, PITX1, PITX3, PIWIL2, PIWIL4, PJA2, PJVK, PKD1, PKD1L3, PKD2, PKD2L1, PKDCC, PKDREJ, PKHD1, PKHD1L1, PKIA, PKIB, PKIG, PKM, PKMYT1, PKN1, PKN2, PKN3, PKNOX1, PKNOX2,
PKP1, PKP2, PKP3, PKP4, PLA1A, PLA2G12A, PLA2G15, PLA2G1B, PLA2G2C, PLA2G2E, PLA2G2F, PLA2G4A, PLA2G4B, PLA2G4C, PLA2G4D, PLA2G7, PLA2R1, PLAA, PLAAT4, PLAAT5, PLAC8, PLAG1, PLAGL1, PLAGL2, PLAT,
PLAU, PLBD2, PLCB1, PLCB2, PLCB3, PLCB4, PLCD1, PLCD3, PLCG1, PLCG2, PLCH1, PLCL1, PLCL2, PLCXD2, PLCXD3, PLCZ1, PLD1, PLD2, PLD3, PLD4, PLD5, PLD6, PLEC, PLEK, PLEK2,
PLEKHA1, PLEKHA2, PLEKHA3, PLEKHA4, PLEKHA5, PLEKHA6, PLEKHA7, PLEKHA8, PLEKHB1, PLEKHB2, PLEKHD1, PLEKHF1, PLEKHF2, PLEKHG1, PLEKHG2, PLEKHG3, PLEKHG4B, PLEKHG5, PLEKHG6, PLEKHG7, PLEKHH1, PLEKHH2, PLEKHH3, PLEKHM2, PLEKHM3,
PLEKHN1, PLEKHO2, PLGRKT, PLIN1, PLIN3, PLIN4, PLIN5, PLK2, PLK3, PLK4, PLK5, PLLP, PLP2, PLPBP, PLPP1, PLPP2, PLPP3, PLPP4, PLPP5, PLPP6, PLPP7, PLPPR2, PLPPR5, PLRG1, PLS1,
PLS3, PLSCR1, PLSCR2, PLSCR3, PLSCR4, PLTP, PLVAP, PLXDC1, PLXDC2, PLXNA1, PLXNA2, PLXNA3, PLXNB1, PLXNB2, PLXNB3, PLXNC1, PLXND1, PM20D1, PM20D2, PMAIP1, PMEL, PMF1, PML, PMM1, PMPCA,
PMPCB, PMS1, PMS2, PMVK, PNCK, PNISR, PNKD, PNLDC1, PNLIPRP1, PNMA1, PNMA2, PNMA3, PNMA5, PNMA8A, PNMA8C, PNMT, PNN, PNO1, PNP, PNPLA1, PNPLA3, PNPLA4, PNPLA5, PNPLA6, PNPLA7,
PNPLA8, PNPO, PNPT1, PNRC1, PNRC2, POC1A, POC1B, POC1B-GALNT4, POC5, PODN, PODXL2, POF1B, POFUT1, POFUT2, POFUT3, POFUT4, POGK, POGLUT1, POGLUT2, POGLUT3, POGZ, POLA1, POLA2, POLB, POLD1,
POLD3, POLD4, POLDIP2, POLDIP3, POLE, POLE2, POLE3, POLE4, POLG, POLG2, POLH, POLI, POLK, POLL, POLM, POLN, POLQ, POLR1A, POLR1B, POLR1C, POLR1D, POLR1E, POLR1F, POLR1G, POLR2A,
POLR2B, POLR2C, POLR2D, POLR2E, POLR2G, POLR2H, POLR2I, POLR2J, POLR2J3, POLR2K, POLR2L, POLR2M, POLR3A, POLR3B, POLR3C, POLR3D, POLR3E, POLR3F, POLR3GL, POLR3H, POLR3K, POLRMT, POM121, POM121C, POM121L12,
POM121L2, POMGNT2, POMK, POMP, POMT1, POMT2, PON3, POP1, POP5, POP7, POPDC1, POPDC3, PORCN, POT1, POU2AF1, POU2AF2, POU2F1, POU2F2, POU2F3, POU3F1, POU3F2, POU3F3, POU4F1, POU4F2, POU4F3,
POU5F1B, POU5F2, POU6F1, POU6F2, PPA1, PPA2, PPAN, PPARA, PPARD, PPARGC1A, PPARGC1B, PPAT, PPBP, PPCDC, PPCS, PPDPF, PPEF1, PPFIA1, PPFIA3, PPFIA4, PPFIBP2, PPHLN1, PPIA, PPIB, PPIC,
PPID, PPIE, PPIF, PPIG, PPIH, PPIL1, PPIL2, PPIL3, PPIL4, PPIL6, PPIP5K2, PPM1A, PPM1B, PPM1D, PPM1E, PPM1F, PPM1G, PPM1H, PPM1J, PPM1K, PPM1L, PPM1M, PPME1, PPOX, PPP1CA,
PPP1CB, PPP1CC, PPP1R12A, PPP1R12B, PPP1R12C, PPP1R13B, PPP1R13L, PPP1R14A, PPP1R14B, PPP1R14C, PPP1R15A, PPP1R15B, PPP1R16A, PPP1R16B, PPP1R1A, PPP1R1C, PPP1R2, PPP1R21, PPP1R26, PPP1R2C, PPP1R35, PPP1R36, PPP1R37, PPP1R3B, PPP1R3C,
PPP1R3D, PPP1R3E, PPP1R3F, PPP1R3G, PPP1R7, PPP1R8, PPP1R9B, PPP2CA, PPP2R1A, PPP2R1B, PPP2R2A, PPP2R2C, PPP2R2D, PPP2R3A, PPP2R3C, PPP2R5A, PPP2R5B, PPP2R5C, PPP2R5D, PPP2R5E, PPP3CA, PPP3CB, PPP3CC, PPP3R1, PPP3R2,
PPP4C, PPP4R1, PPP4R2, PPP4R3A, PPP5C, PPP5D1P, PPP6C, PPP6R1, PPP6R2, PPP6R3, PPRC1, PPT1, PPTC7, PPWD1, PQBP1, PRAC1, PRAC2, PRADC1, PRAF2, PRAG1, PRAM1, PRB2, PRCC, PRCP, PRDM1,
PRDM10, PRDM11, PRDM12, PRDM15, PRDM16, PRDM2, PRDM4, PRDM5, PRDM6, PRDM8, PRDX2, PRDX3, PRDX5, PRDX6, PREB, PRELID1, PRELID2, PRELID3A, PRELID3B, PRELP, PREP, PREPL, PREX1, PREX2, PRF1,
PRG2, PRICKLE1, PRICKLE2, PRICKLE3, PRICKLE4, PRIM1, PRIMPOL, PRKAA1, PRKAA2, PRKAB1, PRKAB2, PRKACA, PRKACB, PRKACG, PRKAG1, PRKAG2, PRKAR1A, PRKAR1B, PRKAR2A, PRKAR2B, PRKCA, PRKCB, PRKCD, PRKCE, PRKCG,
PRKCI, PRKCQ, PRKCSH, PRKCZ, PRKD2, PRKD3, PRKDC, PRKG2, PRKN, PRKRA, PRKRIP1, PRKX, PRL, PRLHR, PRMT2, PRMT2IP, PRMT3, PRMT5, PRMT6, PRMT7, PRMT9, PRND, PRNP, PROB1, PROC,
PROCA1, PROCR, PROK2, PROKR1, PROM2, PROP1, PRORP, PROS1, PROSER1, PROSER2, PROSER3, PROX1, PRP4K, PRPF18, PRPF19, PRPF3, PRPF38A, PRPF38B, PRPF39, PRPF4, PRPF40A, PRPF40B, PRPF6, PRPS1, PRPS2,
PRPSAP1, PRR11, PRR12, PRR13, PRR14, PRR14L, PRR16, PRR18, PRR19, PRR22, PRR23A, PRR23E, PRR27, PRR29, PRR34, PRR35, PRR36, PRR5, PRR5-ARHGAP8, PRR7, PRR9, PRRC1, PRRC2B, PRRC2C, PRRG1,
PRRG2, PRRG3, PRRG4, PRRT1B, PRRT3, PRRT4, PRRX2, PRSS12, PRSS21, PRSS22, PRSS23, PRSS27, PRSS3, PRSS33, PRSS35, PRSS36, PRSS38, PRSS41, PRSS42P, PRSS46P, PRSS48, PRSS50, PRSS51, PRSS57, PRSS8,
PRTFDC1, PRTG, PRUNE1, PRUNE2, PRX, PRXL2A, PRXL2C, PSAP, PSAT1, PSCA, PSD, PSD2, PSD3, PSD4, PSEN1, PSENEN, PSIP1, PSKH1, PSKH2, PSMA1, PSMA2, PSMA3, PSMA4, PSMA5, PSMA7,
PSMA8, PSMB1, PSMB4, PSMB5, PSMB6, PSMB7, PSMC1, PSMC2, PSMC3, PSMC3IP, PSMC4, PSMC5, PSMC6, PSMD1, PSMD10, PSMD11, PSMD12, PSMD13, PSMD14, PSMD3, PSMD4, PSMD5, PSMD7, PSMD8, PSMD9,
PSME1, PSME2, PSME3, PSME3IP1, PSME4, PSMG1, PSMG2, PSMG4, PSPC1, PSPH, PSPN, PSRC1, PSTK, PSTPIP1, PSTPIP2, PTAFR, PTAR1, PTBP1, PTBP2, PTBP3, PTCD1, PTCD2, PTCD3, PTCH1, PTCH2,
PTCHD1, PTCHD4, PTCRA, PTDSS1, PTDSS2, PTEN, PTER, PTF1A, PTGDR, PTGDR2, PTGER1, PTGER2, PTGER3, PTGER4, PTGES, PTGES2, PTGES3, PTGES3L, PTGFRN, PTGIR, PTGIS, PTGR1, PTGR2, PTGR3, PTGS1,
PTGS2, PTH, PTH2, PTH2R, PTK2, PTK2B, PTK6, PTK7, PTMA, PTMS, PTOV1, PTP4A2, PTPA, PTPDC1, PTPMT1, PTPN1, PTPN12, PTPN13, PTPN14, PTPN18, PTPN21, PTPN22, PTPN23, PTPN3, PTPN4,
PTPN6, PTPN7, PTPN9, PTPRB, PTPRCAP, PTPRD, PTPRE, PTPRF, PTPRG, PTPRH, PTPRJ, PTPRK, PTPRM, PTPRN2, PTPRO, PTPRQ, PTPRS, PTPRT, PTPRU, PTPRZ1, PTRH1, PTRH2, PTRHD1, PTS, PTTG1,
PTTG1IP, PTX3, PTX4, PUDP, PUF60, PUM1, PUM2, PUM3, PURA, PURB, PURG, PUS1, PUS10, PUS3, PUS7, PUS7L, PUSL1, PVALEF, PVR, PWP1, PWWP2A, PWWP2B, PWWP3A, PXDC1, PXDNL,
PXK, PXMP2, PXMP4, PXN, PXT1, PXYLP1, PYCR2, PYGB, PYGL, PYGM, PYGO1, PYM1, PYROXD1, PYROXD2, PYURF, PYY, QDPR, QKI, QNG1, QPCT, QPCTL, QRFPR, QRICH1, QRICH2, QRSL1,
QSER1, QSOX1, QSOX2, QTGAL, QTMAN, QTRT1, R3HCC1L, R3HDM1, R3HDM2, R3HDM4, R3HDML, RAB10, RAB11B, RAB11FIP1, RAB11FIP2, RAB11FIP4, RAB11FIP5, RAB12, RAB13, RAB17, RAB18, RAB19, RAB1A, RAB1B, RAB20,
RAB21, RAB22A, RAB23, RAB24, RAB25, RAB27A, RAB27B, RAB28, RAB29, RAB2A, RAB2B, RAB30, RAB31, RAB32, RAB33A, RAB33B, RAB34, RAB35, RAB36, RAB38, RAB39A, RAB39B, RAB3A, RAB3B, RAB3C,
RAB3D, RAB3GAP1, RAB3GAP2, RAB3IP, RAB40AL, RAB40B, RAB40C, RAB41, RAB42, RAB44, RAB4A, RAB4B, RAB5A, RAB5B, RAB5C, RAB5IF, RAB6A, RAB6B, RAB6C, RAB6D, RAB7A, RAB7B, RAB8A, RAB8B, RAB9A,
RAB9B, RABAC1, RABEP1, RABEP2, RABEPK, RABGAP1, RABGAP1L, RABGEF1, RABGGTA, RABGGTB, RABIF, RABL2A, RABL2B, RABL3, RABL6, RAC1, RAC2, RAC3, RACGAP1, RACK1, RAD18, RAD21, RAD21L1, RAD23A, RAD23B,
RAD51, RAD51AP1, RAD51AP2, RAD51B, RAD51C, RAD52, RAD54B, RAD54L, RAD54L2, RAD9A, RAD9B, RADIL, RADX, RAE1, RAET1G, RAET1L, RAF1, RAG1, RAG2, RAI1, RAI14, RAI2, RALA, RALBP1, RALGAPA1,
RALGAPA2, RALGAPB, RALGDS, RALGPS1, RALGPS2, RALY, RALYL, RAMAC, RAMP3, RAN, RANBP1, RANBP10, RANBP17, RANBP2, RANBP3, RANBP3L, RANBP6, RANBP9, RANGAP1, RANGRF, RAP1B, RAP1GAP, RAP1GAP2, RAP1GDS1, RAP2A,
RAP2B, RAP2C, RAPGEF1, RAPGEF2, RAPGEF3, RAPGEF5, RAPGEF6, RAPH1, RAPSN, RARA, RARRES1, RARRES2, RARS1, RARS2, RASA1, RASA2, RASA3, RASAL1, RASAL2, RASAL3, RASD1, RASD2, RASEF, RASGEF1A, RASGEF1B,
RASGEF1C, RASGRF1, RASGRF2, RASGRP1, RASGRP2, RASGRP3, RASGRP4, RASIP1, RASL10B, RASL11B, RASL12, RASSF1, RASSF10, RASSF2, RASSF4, RASSF5, RASSF6, RASSF8, RASSF9, RAVER1, RAVER2, RAX, RB1, RBAK, RBBP4,
RBBP5, RBBP7, RBBP8NL, RBBP9, RBFA, RBFOX1, RBFOX2, RBIS, RBKS, RBL1, RBM10, RBM11, RBM12, RBM12B, RBM14, RBM15, RBM15B, RBM17, RBM18, RBM19, RBM20, RBM22, RBM23, RBM24, RBM25,
RBM26, RBM27, RBM28, RBM3, RBM33, RBM34, RBM38, RBM39, RBM4, RBM41, RBM42, RBM43, RBM45, RBM46, RBM47, RBM48, RBM4B, RBM5, RBM6, RBM7, RBM8A, RBMS1, RBMS2, RBMX, RBMX2,
RBMXL1, RBMXL2, RBP5, RBP7, RBPJL, RBPMS, RBPMS2, RBSN, RBX1, RC3H1, RC3H2, RCAN1, RCAN2, RCAN3, RCBTB1, RCBTB2, RCC1, RCC2, RCCD1, RCE1, RCHY1, RCL1, RCN1, RCN2, RCOR1,
RCOR2, RCOR3, RCSD1, RD3L, RDH10, RDH11, RDH12, RDH14, RDX, RECQL, RECQL4, RECQL5, REDIC1, REEP2, REEP3, REEP4, REEP5, REEP6, REL, RELA, RELB, RELCH, RELL1, RELL2, RELN,
RELT, REM1, REN, RENBP, REP15, REPIN1, REPS1, REPS2, RER1, RERE, RERGL, RESF1, REST, RET, RETN, RETNLB, RETREG1, RETSAT, REV1, REV3L, REX1BD, REXO1, REXO2, REXO4, REXO5,
RFC1, RFC2, RFC3, RFC4, RFESD, RFFL, RFK, RFLNA, RFLNB, RFNG, RFPL2, RFPL3, RFPL4B, RFT1, RFWD3, RFX1, RFX2, RFX3, RFX4, RFX5, RFX6, RFX7, RFX8, RFXANK, RFXAP,
RGCC, RGL1, RGL3, RGMA, RGMB, RGN, RGP1, RGPD3, RGPD8, RGR, RGS1, RGS10, RGS12, RGS14, RGS16, RGS17, RGS18, RGS19, RGS2, RGS3, RGS4, RGS5, RGS6, RGS7, RGS7BP,
RGS8, RGS9, RGS9BP, RHAG, RHBDD1, RHBDD3, RHBDF1, RHBDF2, RHBDL1, RHBDL2, RHBDL3, RHBG, RHCE, RHCG, RHEB, RHEBL1, RHEX, RHOB, RHOBTB1, RHOBTB3, RHOC, RHOD, RHOF, RHOG, RHOH,
RHOJ, RHOQ, RHOT1, RHOT2, RHOU, RHOV, RHPN1, RHPN2, RIBC1, RIBC2, RIC1, RIC3, RIC8A, RIC8B, RICTOR, RIDA, RIF1, RIGI, RIIAD1, RILPL1, RILPL2, RIMKLA, RIMKLB, RIMOC1, RIMS1,
RIMS2, RIMS3, RIMS4, RIN1, RIN2, RIN3, RINL, RINT1, RIOK1, RIOK2, RIOK3, RIOX1, RIOX2, RIPK1, RIPK2, RIPK3, RIPK4, RIPOR2, RIPOR3, RIPPLY2, RIT1, RITA1, RLBP1, RLF, RLIM,
RLN2, RMC1, RMDN1, RMDN3, RMI1, RMI2, RMND1, RMND5B, RMP64, RNASE10, RNASE11, RNASE12, RNASE2, RNASE4, RNASE6, RNASE7, RNASEH1, RNASEH2A, RNASEH2B, RNASEH2C, RNASEK, RNASEK-C17orf49, RNASEL, RNASET2, RND1,
RND2, RNF103, RNF11, RNF111, RNF113A, RNF113B, RNF114, RNF115, RNF121, RNF122, RNF123, RNF125, RNF126, RNF13, RNF130, RNF138, RNF139, RNF14, RNF141, RNF144A, RNF144B, RNF145, RNF146, RNF148, RNF149,
RNF150, RNF151, RNF152, RNF157, RNF166, RNF167, RNF168, RNF169, RNF170, RNF175, RNF180, RNF181, RNF182, RNF185, RNF186, RNF187, RNF19A, RNF19B, RNF2, RNF20, RNF207, RNF208, RNF212, RNF212B, RNF213,
RNF214, RNF215, RNF216, RNF217, RNF220, RNF224, RNF225, RNF227, RNF24, RNF25, RNF26, RNF31, RNF32, RNF34, RNF38, RNF40, RNF41, RNF43, RNF44, RNF6, RNF7, RNF8, RNFT1, RNFT2, RNGTT,
RNMT, RNPC3, RNPEP, RNPEPL1, RNPS1, RO60, ROBO1, ROBO3, ROCK1, ROGDI, ROMO1, ROPN1B, ROPN1L, ROR1, ROR2, RORB, RORC, ROS1, RP1, RP2, RP9, RPA1, RPA2, RPA3, RPAIN,
RPAP1, RPAP2, RPAP3, RPE, RPE65, RPEL1, RPF1, RPF2, RPGR, RPGRIP1, RPGRIP1L, RPIA, RPL10A, RPL10L, RPL11, RPL12, RPL13, RPL13A, RPL14, RPL15, RPL17, RPL17-C18orf32, RPL18, RPL18A, RPL19,
RPL21, RPL22, RPL22L1, RPL23, RPL23A, RPL24, RPL26, RPL26L1, RPL27, RPL27A, RPL28, RPL29, RPL31, RPL32, RPL34, RPL35, RPL35A, RPL36A, RPL36A-HNRNPH2, RPL36AL, RPL37, RPL38, RPL39, RPL3L, RPL4,
RPL41, RPL5, RPL6, RPL7, RPL7A, RPL7L1, RPL8, RPL9, RPLP0, RPLP1, RPLP2, RPN1, RPN2, RPP14, RPP25, RPP25L, RPP38, RPP40, RPRD1A, RPRD1B, RPRM, RPRML, RPS10, RPS10-NUDT3, RPS11,
RPS12, RPS13, RPS14, RPS15, RPS15A, RPS16, RPS17, RPS19, RPS19BP1, RPS2, RPS20, RPS21, RPS23, RPS24, RPS25, RPS26, RPS27, RPS27AP5, RPS28, RPS29, RPS3, RPS3A, RPS4X, RPS4Y1, RPS5,
RPS6, RPS6KA1, RPS6KA2, RPS6KA3, RPS6KA4, RPS6KA5, RPS6KA6, RPS6KB1, RPS6KB2, RPS6KC1, RPS6KL1, RPS7, RPS8, RPSA, RPTOR, RPUSD1, RPUSD2, RPUSD3, RPUSD4, RRAD, RRAGA, RRAGB, RRAGC, RRAGD, RRAS,
RRBP1, RREB1, RRM1, RRM2, RRM2B, RRP1, RRP12, RRP15, RRP1B, RRP36, RRP7A, RRP8, RRP9, RRS1, RSAD1, RSAD2, RSBN1, RSBN1L, RSF1, RSKR, RSL1D1, RSL24D1, RSPH1, RSPH14, RSPH3,
RSPH4A, RSPH6A, RSPH9, RSPO1, RSPO2, RSPO3, RSPO4, RSPRY1, RSRC1, RSRC2, RSRP1, RSU1, RTBDN, RTCA, RTCB, RTEL1, RTEL1-TNFRSF6B, RTF1, RTF2, RTKN2, RTL10, RTL3, RTL5, RTL6, RTL8A,
RTL8B, RTL8C, RTN1, RTN2, RTN3, RTN4, RTN4IP1, RTN4R, RTN4RL1, RTN4RL2, RTP2, RTP3, RTP4, RTRAF, RTTN, RUBCN, RUFY1, RUFY2, RUFY3, RUFY4, RUMY1, RUNDC1, RUNDC3A, RUNDC3B, RUNX1,
RUNX1T1, RUNX2, RUNX3, RUSC2, RUVBL1, RUVBL2, RWDD1, RWDD2A, RWDD2B, RWDD3, RWDD4, RXFP4, RXRA, RXRG, RXYLT1, RYBP, RYK, RYR2, RYR3, S100A1, S100A10, S100A11, S100A12, S100A14, S100A2,
S100A3, S100A4, S100A6, S100A9, S100B, S100PBP, S100Z, S1PR1, S1PR2, S1PR3, S1PR4, S1PR5, SAA1, SAAL1, SAC3D1, SACK1A, SACK1B, SACK1C, SACK1D, SACK1E, SACK1F, SACK1G, SACM1L, SACS, SAE1,
SAFB, SALL1, SALL4, SAMD10, SAMD11, SAMD12, SAMD13, SAMD14, SAMD15, SAMD3, SAMD4A, SAMD4B, SAMD5, SAMD8, SAMD9, SAMHD1, SAMM50, SAMTOR, SANBR, SAP130, SAP18, SAP25, SAP30, SAP30BP, SAP30L,
SAPCD2, SAR1A, SAR1B, SARAF, SARNP, SARS1, SARS2, SART1, SART3, SASH1, SASH3, SASS6, SAT1, SAT2, SATB1, SATB2, SATL1, SAV1, SAXO1, SAXO2, SAXO5, SAXO6, SAYSD1, SBDS, SBF1,
SBF2, SBK1, SBK2, SBK3, SBNO1, SBNO2, SBSN, SBSPON, SC5D, SCAF1, SCAF11, SCAF4, SCAF8, SCAI, SCAMP1, SCAMP2, SCAMP4, SCAMP5, SCAPER, SCARA3, SCARA5, SCARB1, SCARB2, SCARF2, SCCPDH,
SCD, SCD5, SCEL, SCFD1, SCFD2, SCG2, SCG3, SCGB2A1, SCGB2B2, SCGB3A1, SCGN, SCHIP1, SCIMP, SCIN, SCLT1, SCLY, SCMH1, SCML1, SCML2, SCML4, SCN1A, SCN1B, SCN2A, SCN3A, SCN3B,
SCN4A, SCN4B, SCN5A, SCN7A, SCN8A, SCN9A, SCNM1, SCNN1G, SCO1, SCO2, SCOC, SCP2, SCPEP1, SCRN2, SCRN3, SCRT1, SCRT2, SCTR, SCUBE1, SCUBE2, SCUBE3, SCX, SCYGR1, SCYGR10, SCYGR5,
SCYL1, SCYL2, SCYL3, SDAD1, SDC1, SDC3, SDC4, SDCBP, SDE2, SDF2, SDF2L1, SDF4, SDHA, SDHAF1, SDHAF2, SDHAF3, SDHAF4, SDHB, SDHC, SDHD, SDK1, SDK2, SDR39U1, SDR42E1, SDSL,
SEC11A, SEC11C, SEC13, SEC14L1, SEC14L4, SEC14L5, SEC16A, SEC16B, SEC22A, SEC22B, SEC22C, SEC23B, SEC23IP, SEC24A, SEC24B, SEC24C, SEC31A, SEC31B, SEC61A2, SEC61B, SEC62, SEC63, SECISBP2, SECISBP2L, SECTM1,
SEH1L, SEL1L, SEL1L2, SEL1L3, SELENBP1, SELENOF, SELENOH, SELENOK, SELENON, SELENOO, SELENOP, SELENOS, SELENOV, SELENOW, SELL, SELP, SELPLG, SEM1, SEMA3B, SEMA3C, SEMA3D, SEMA3E, SEMA3F, SEMA3G, SEMA4A,
SEMA4B, SEMA4C, SEMA4D, SEMA4F, SEMA4G, SEMA5A, SEMA6A, SEMA6B, SEMA6C, SEMA7A, SEMG1, SEMG2, SENP1, SENP3, SENP3-EIF4A1, SENP5, SENP6, SENP7, SEPHS1, SEPHS2, SEPSECS, SEPTIN1, SEPTIN10, SEPTIN11, SEPTIN12,
SEPTIN2, SEPTIN3, SEPTIN5, SEPTIN6, SEPTIN7, SEPTIN8, SERAC1, SERBP1, SERF2, SERGEF, SERHL2, SERINC1, SERINC3, SERINC4, SERINC5, SERP1, SERP2, SERPINA11, SERPINB1, SERPINB10, SERPINB2, SERPINB5, SERPINB6, SERPINB8, SERPINB9,
SERPINE1, SERPINE2, SERPINH1, SERPINI1, SERTAD1, SERTAD2, SERTAD3, SERTAD4, SERTM1, SERTM2, SESN1, SESN2, SESN3, SESTD1, SETBP1, SETD1A, SETD1B, SETD2, SETD3, SETD4, SETD5, SETD6, SETD7, SETD9, SETDB1,
SETDB2, SETMAR, SETX, SEZ6L, SEZ6L2, SF1, SF3A1, SF3A2, SF3B1, SF3B2, SF3B3, SF3B4, SF3B5, SF3B6, SFMBT1, SFMBT2, SFN, SFPQ, SFR1, SFRP1, SFRP2, SFRP5, SFSWAP, SFT2D1, SFT2D2,
SFT2D3, SFTPA2, SFTPC, SFTPD, SFXN2, SFXN3, SFXN4, SGCA, SGCB, SGCE, SGCZ, SGF29, SGIP1, SGK2, SGK3, SGMS1, SGMS2, SGO1, SGO2, SGPL1, SGPP1, SGPP2, SGSH, SGSM1, SGSM2,
SGSM3, SGTA, SGTB, SH2B1, SH2B2, SH2B3, SH2D1A, SH2D1B, SH2D2A, SH2D3A, SH2D3C, SH2D4A, SH2D4B, SH2D5, SH2D6, SH2D7, SH3BGR, SH3BGRL, SH3BGRL2, SH3BGRL3, SH3BP1, SH3BP2, SH3BP4, SH3BP5L, SH3D19,
SH3GL1, SH3GL2, SH3GL3, SH3GLB1, SH3GLB2, SH3KBP1, SH3PXD2A, SH3PXD2B, SH3RF1, SH3RF2, SH3RF3, SH3TC2, SHANK1, SHANK2, SHANK3, SHARPIN, SHB, SHC1, SHC2, SHC3, SHC4, SHCBP1, SHCBP1L, SHD, SHE,
SHF, SHFL, SHH, SHISA2, SHISA3, SHISA4, SHISA5, SHISA6, SHISA7, SHISA8, SHISA9, SHISAL1, SHISAL2A, SHKBP1, SHLD1, SHLD2, SHLD3, SHMT1, SHMT2, SHOC1, SHOC2, SHOX2, SHPK, SHPRH, SHQ1,
SHROOM1, SHROOM2, SHROOM3, SI, SIAH2, SIDT2, SIGIRR, SIGLEC10, SIGLEC11, SIGLEC12, SIGLEC14, SIGLEC15, SIGLEC5, SIGLEC6, SIGLEC7, SIGLEC8, SIGLEC9, SIGLECL1, SIGMAR1, SIK2, SIK3, SIKE1, SIL1, SIM1, SIM2

Transcription factor: KCNH2 (potassium voltage-gated channel subfamily H member 2)
